Compounds and their targets, DGIdb
Organism: Homo sapiens
Each line gives the genes, then the name.

GRM5 (modulator; GuideToPharmacology) -> COMPOUND 16M [PMID: 19931453]
GRM5 (modulator; GuideToPharmacology) -> COMPOUND 53 [PMID: 23434029]
GRM5 (modulator; GuideToPharmacology) -> 5PAM523
GRM5 (modulator; GuideToPharmacology) -> COMPOUND 24 [PMID: 23374867]
GRM5 (modulator; GuideToPharmacology) -> COMPOUND 47 [PMID: 21295468]
GRM5 (modulator; GuideToPharmacology); GRM4 (modulator; GuideToPharmacology) -> MPEP
GRM5 (negative modulator; ChEMBL) -> AZD2516
GRM5 (negative modulator; ChEMBL, TdgClinicalTrial) -> STX107
GRM6 (agonist; GuideToPharmacology) -> HOMO-AMPA
GRM6 (agonist; GuideToPharmacology); GRM8 (agonist; GuideToPharmacology); GRM4 (agonist; GuideToPharmacology) -> (S)-3,4-DCPG
GRM7 (agonist; GuideToPharmacology) -> PPG
GRM7 (inhibitor; GuideToPharmacology) -> α-METHYLSERINE-O-PHOSPHATE
GRM7 (inhibitor; GuideToPharmacology) -> MCCG
GRM7 (inhibitor; GuideToPharmacology) -> MSOPPE
GRM7 (inhibitor; GuideToPharmacology) -> MAP4
GRM7 (inhibitor; GuideToPharmacology); GRM3 (inhibitor; GuideToPharmacology); GRM2 (inhibitor; GuideToPharmacology) -> (+)-MCPG
GRM7 (modulator; GuideToPharmacology) -> ADX71743
GRM7 (modulator; GuideToPharmacology) -> VU6012962
GRM7 (modulator; GuideToPharmacology) -> AMN082
GRM7 (modulator; GuideToPharmacology) -> XAP044
GRM8 (agonist; GuideToPharmacology) -> D-AP4
GRM8 (inhibitor; GuideToPharmacology); GRM6 (inhibitor; GuideToPharmacology); GRM7 (inhibitor; GuideToPharmacology) -> MPPG
GRM8 (modulator; GuideToPharmacology) -> AZ12216052
GRM8 (modulator; GuideToPharmacology) -> VU0422288
GRM8 (modulator; GuideToPharmacology) -> VU0155094
GRPR (TTD) -> 177Lu-AMBA
GRPR (TTD) -> ASP-7147
GRPR (agonist; GuideToPharmacology) -> (D-ALA11]BOMBESIN
GRPR (agonist; GuideToPharmacology) -> [D-TYR6,β-ALA11,N-ME-ALA13,NLE14]BOMBESIN-(6-14)
GRPR (agonist; GuideToPharmacology) -> LITORIN
GRPR (agonist; GuideToPharmacology) -> NEUROMEDIN C
GRPR (agonist; GuideToPharmacology) -> GASTRIN-RELEASING PEPTIDE
GRPR (agonist; GuideToPharmacology) -> [PHE13]BOMBESIN
GRPR (agonist; GuideToPharmacology) -> [125I]GRP (HUMAN)
GRPR (agonist; GuideToPharmacology) -> [LEU14]BOMBESIN
GRPR (agonist; GuideToPharmacology); NMBR (agonist; GuideToPharmacology) -> RHODEI-LITORIN
GRPR (agonist; GuideToPharmacology); NMBR (agonist; GuideToPharmacology) -> NEUROMEDIN B
GRPR (agonist; GuideToPharmacology); NMBR (agonist; GuideToPharmacology) -> GASTRIN RELEASING PEPTIDE(14-27) (HUMAN)
GRPR (agonist; GuideToPharmacology); NMBR (agonist; GuideToPharmacology) -> RANATENSIN
GRPR (agonist; GuideToPharmacology); NMBR (agonist; GuideToPharmacology); BRS3 (agonist; GuideToPharmacology) -> MK-5046
